Organism: Homo sapiens
Source: miEAA, GO Annotations indirect mature

microRNAs (118):
hsa-miR-454-5p, hsa-miR-3976, hsa-miR-3689c, hsa-miR-92b-3p, hsa-miR-3929, hsa-miR-6134, hsa-miR-6888-5p, hsa-miR-30b-3p, hsa-miR-3190-3p, hsa-let-7d-5p, hsa-miR-6788-5p, hsa-let-7g-5p, hsa-miR-6799-5p, hsa-miR-4270, hsa-miR-4500, hsa-miR-320e, hsa-miR-7154-3p, hsa-miR-4760-5p, hsa-miR-7162-3p, hsa-let-7c-5p, hsa-miR-5695, hsa-miR-3184-5p, hsa-miR-202-3p, hsa-miR-4528, hsa-miR-6785-5p,
hsa-miR-539-5p, hsa-miR-455-5p, hsa-miR-6165, hsa-miR-4786-5p, hsa-let-7b-5p, hsa-miR-339-5p, hsa-miR-6779-5p, hsa-miR-769-5p, hsa-miR-3689b-3p, hsa-miR-4441, hsa-miR-550a-3-5p, hsa-miR-1207-5p, hsa-miR-1281, hsa-miR-519e-5p, hsa-miR-7844-5p, hsa-miR-3617-3p, hsa-miR-3689d, hsa-miR-197-3p, hsa-miR-6828-5p, hsa-miR-30c-2-3p, hsa-miR-98-5p, hsa-miR-6754-5p, hsa-miR-765, hsa-let-7a-5p, hsa-miR-4722-5p,
hsa-miR-4698, hsa-miR-1294, hsa-miR-181a-5p, hsa-let-7e-5p, hsa-miR-484, hsa-let-7f-5p, hsa-miR-4763-3p, hsa-miR-6780a-5p, hsa-miR-367-3p, hsa-miR-1271-3p, hsa-miR-6079, hsa-miR-6883-5p, hsa-miR-6808-5p, hsa-miR-376a-5p, hsa-miR-21-3p, hsa-miR-515-5p, hsa-miR-148b-3p, hsa-miR-3196, hsa-miR-145-5p, hsa-miR-1252-3p, hsa-miR-7106-5p, hsa-miR-361-5p, hsa-miR-363-3p, hsa-miR-149-3p, hsa-miR-222-3p,
hsa-miR-128-3p, hsa-miR-1273h-5p, hsa-miR-485-5p, hsa-miR-877-3p, hsa-miR-3662, hsa-miR-4728-5p, hsa-miR-3065-3p, hsa-miR-6851-5p, hsa-miR-22-3p, hsa-miR-505-3p, hsa-miR-25-3p, hsa-miR-8061, hsa-miR-7854-3p, hsa-miR-4710, hsa-miR-665, hsa-miR-3689a-3p, hsa-miR-32-5p, hsa-miR-221-3p, hsa-miR-4458, hsa-miR-7847-3p, hsa-miR-3180, hsa-miR-212-3p, hsa-miR-6893-5p, hsa-miR-122b-3p, hsa-miR-7160-5p,
hsa-miR-136-3p, hsa-miR-6816-5p, hsa-miR-383-3p, hsa-let-7i-5p, hsa-miR-30c-1-3p, hsa-miR-550b-2-5p, hsa-miR-423-5p, hsa-miR-940, hsa-miR-92a-3p, hsa-miR-887-5p, hsa-miR-4478, hsa-miR-3180-3p, hsa-miR-766-5p, hsa-miR-671-5p, hsa-miR-2278, hsa-miR-6894-5p, hsa-miR-6884-5p, hsa-miR-550a-5p

microRNA set: closure of optic fissure (GO:0061386)
